Compound: PD179522
Species: Homo sapiens
Database: Probes & Drugs

Targets (4):
- DRD1 (dopamine receptor D1): biochemical pActivity 5.0
- DRD2 (dopamine receptor D2): cellular pActivity 6.36
- DRD3 (dopamine receptor D3): cellular pActivity 6.11
- DRD4 (dopamine receptor D4): cellular pActivity 7.2
